leads
Homo sapiens, Harmonizome dataset GeneRIF Biological Term Annotations

Set type: biological term
Association: gene-biological term associations from literature-supported statements describing functions of genes
Measurement: association by literature curation

Genes (1610):
OCLN, NACA, F8, SLC22A5, PCLAF, TNS3, TAC1, ESR1, FZD1, SLC5A1, HSP90AA1, PRTFDC1, CKB, TNPO1, CAPN2, NCOA2, CSF1R, CTSK, APOA1, PRKCB, ESRRB, PPARD, HDAC4, KCNA2, CD28,
MMP13, CHEK1, EGFR, VEZF1, CCL21, CITED1, AGTR1, PCDH17, ALG11, RCAN1, SSRP1, CTSD, LDLRAP1, IL17F, CYP2C19, MST1, HNRNPA1, ADAM17, ERBB3, ABCC9, MSH2, MOV10, MAP3K14, ACADM, BIRC5,
OSTM1, TIRAP, EGF, GADD45G, DHX30, SLC6A1, DDX11, ICAM2, SH3TC2, CDK5R1, CKS1B, STAT1, CDK2, ANGPT1, CUBN, ITGB1, GNAI1, ERBB2, SP1, KIN, JAK2, GRK3, RB1CC1, TP73, MIR301A,
DUT, NFKB1, P2RY12, HRAS, C6, TNFSF4, SFRP4, PML, SUZ12, TIMP2, NCK1, H4C14, BCL2, MDM2, FCER2, LZTFL1, VAPB, PDGFB, IL1A, IL13, DCTN1, PRKD3, HDAC3, CD47, MIR1228,
EFNB1, NR1D2, SIX1, NPHS1, BBS1, MST1R, ACVR2A, TP53BP2, CD40, MYLK, MIR34A, PRSS1, TH, H3-4, GATA4, DGCR6, COQ7, CDH3, MAPK4, TNFSF12, GLUD1, NANOG, CD209, EBAG9, XRCC5,
SNCB, CFTR, HIVEP3, MUTYH, PDCD4, RS1, RPL37, HGF, PLA2G10, TXNIP, SOX2, HEPH, KLF2, CHRNB2, GATA1, ILF3, RAF1, RRM2B, COL1A1, SPI1, TBK1, MIRLET7A1, PRF1, GLRX3, HJV,
CCN4, BANF1, BCL11A, FOXM1, SERPING1, SLC9A3, BRIP1, PANK1, LRP6, LGALS9, KCNJ15, MED1, ETS1, PRKCZ, APC, NFAT5, RIC8A, TRIM22, CD36, RPA1, SRC, DDIT3, DACT3, YARS1, ZBTB16,
NOX4, PRKCA, DGKQ, FH, VCAN, TRAF4, AIFM1, GSTP1, KCNQ2, RER1, ITK, VIM, ADRB2, CTSL, GADD45B, CALM1, TBX21, CSF2, HSPA9, SMAD1, IP6K2, MIR181A1, PANX1, ULBP2, BAD,
TG, MAPK1, CCNG1, ADCY1, DEK, PXN, IL18R1, SH3GLB1, NFKBIA, S100A7, LTB4R, PLN, PTPA, TBL1XR1, NR4A2, GNA12, AMELX, JAK1, GP1BB, ABCB1, GCDH, LYVE1, BAMBI, DNMT1, PER2,
SERPINH1, EREG, CCNA2, MIR141, KMT2A, LTB4R2, AGER, KEAP1, CTH, ACHE, APOH, FOS, TOPORS, CXCR6, NPPB, GRB2, ZFP36, RHO, MIR196A1, DDX6, JUP, AKAP13, GRK2, CREBZF, CELF1,
NDUFA13, PECAM1, MALAT1, F3, IGFBP3, SINHCAF, SREBF1, IL22, RNF20, HNMT, GABBR1, VHL, CDC45, NDRG1, HAVCR2, MIR100, RORA, UBE3A, UBR5, CETP, GRIA1, GBA1, RGS2, FBN1, PLCG2,
MIR21, AIM2, PTK2B, NKD2, TNS2, CCDC88A, PIP4K2A, PRKAR1A, ZDHHC21, C4BPA, VCP, IQGAP1, FRAT1, TPX2, BCL6, IRS1, HRH4, FASLG, MAP3K4, DNAJB6, GREM1, SYK, PRKN, MIR101-2, MAPK8IP1,
SAMHD1, GPI, CDC42, TYMS, STAR, CTBP1, MICA, ELF4, MLLT11, TTN, ATP2B2, BMP2, TGM2, SFTPC, INO80, POU5F1, PF4, UBXN6, MSRB2, VWF, INPPL1, SLC22A1, BAP1, ANO6, IRF7,
ADAMTS13, CRYBB2, SENP3, FGG, SLC2A4, POLR1A, CD48, MAP2K4, IFNAR2, CST3, TFAM, LEF1, SMARCA2, POU4F3, RSPH9, GGT1, EGR1, COPS5, EGLN3, AURKA, EMD, CXCL14, CHI3L1, TNF, ESRRA,
NME1, SIM2, PPARG, PA2G4, S100B, CLEC4D, UCP3, VAV1, CHRNA4, CPM, IKBKB, XAF1, CTSC, PRDX6, UHRF1, DISC1, CUL4A, GSTT1, ETV6, BCL2L11, GLIPR1, NAA80, GSDME, MIR101-1, CXADR,
SORT1, DRD2, PRPS2, KIF23, HMGA2, PRKAB1, IL1R1, WNT3A, TRAPPC9, MRE11, ACY1, LTA, HMGN3, TRAPPC2, ARF1, OPTN, NELL1, NRGN, ZYX, CD82, CEBPE, PLXNB1, CACNA1S, AHSG, FBLN5,
TNNI3, MAD2L2, AGT, KCNH2, CYP1A1, MIR125B1, TFF1, ITGB3, ZAP70, C9orf72, TGM3, HSD11B1, DYRK1A, ANPEP, RIGI, TRAF2, BMI1, MSR1, NAGS, MSH6, MDM4, AP3B1, MIR20A, WNT7A, BMP4,
ITGA9, TIAM1, PLAU, PIN1, DYNC2H1, LMO2, TCF3, DGAT1, ATP1A1, CD44, VDR, PLAUR, FGF2, CHRNA7, CAPNS1, SH3RF1, RAB9A, KIT, FBXW7, COL2A1, IL18RAP, HTRA2, TFPI, RAB27B, MALT1,
UBA2, TAGLN, CACNA1H, FAM107A, TOP2A, CLEC4C, BRAF, ELN, MCOLN2, BCS1L, SAT1, DIO3, MCM2, CDK1, SRY, NAMPT, CYP3A4, TNFRSF8, GNB3, NEK2, ITGAM, ALOX15, PARG, CRYGD, CTNNB1,
MIR155, PLA2G4A, MTA3, STAT6, ENTPD1, ATF4, CHEK2, TRRAP, PFN1, ABCC3, AGPAT2, DOK1, TLR3, BTBD10, CEBPA, MSTN, NTRK1, SCD, NF2, CRYAA, GJB2, TJP1, SMAD4, TNPO2, DSG2,
MAD1L1, UGT1A9, SCARB1, SUDS3, KLK8, ALKBH2, LGALS1, FCGR1A, SLITRK6, PAX6, MYH7, CXCR4, RAD9A, ATP2B3, RUVBL2, GABRP, MAGT1, ADAMTS4, FKBP1A, MCL1, UNC13D, HRH1, RHOC, CNNM4, EIF2A,
ITGA6, ACADVL, TAF1, NOTCH1, GLB1, NEDD8, SLC3A2, FOXN3, PLD3, SMG1, CADM1, GATA6, SOD2, ETFDH, NOL3, PTAFR, RALA, UGGT1, RAB31, SIRT2, EPX, TRAF3, MYO6, HTR1A, WNT16,
AJAP1, PKP3, ERCC2, ERCC1, SBDS, SOCS3, ADIPOQ, C4B, TRPC1, TMED10, TRAF7, SATB1, RAPGEF4, LRP5, SYMPK, FAS, GOLGB1, VEGFA, FANCD2, TP53, SH3KBP1, PRKD2, DNMT3B, CASP4, ICAM3,
CYP1A2, GUCY2D, CX3CR1, MIR708, AICDA, CDC20, COMT, CDKN1A, JPH2, SCNN1B, SLC5A5, MLH1, XIAP, FXYD3, PIAS4, RPS6KA5, PSEN1, BCAP31, IYD, AXL, CCND3, GMNN, DCC, IFNA1, SPHK1,
F13A1, DDR2, CYB5A, GMDS, KLHDC8B, ZMPSTE24, COP1, FYB1, CDK6, ATP7A, GH1, MASP2, GABRD, SMN1, PIK3CG, DNMT3L, KCNMA1, STRA6, HSP90AB1, TXN, GSK3B, TLR9, KCNH1, TSPY1, CD40LG,
CDH2, SERPINA12, UGT1A1, KCNJ11, SPTLC1, RPS7, SEC31A, SIN3B, RUNX2, FASN, CPT2, CYP7B1, EXT1, SPG7, PDGFRA, KLRK1, FLG, HSF1, ASPH, PRELP, MIR193A, ST3GAL4, WDR62, CNR2, CYP24A1,
HMGCL, AHR, GATA3, MCM3AP, MYCN, UHRF2, F5, MIR190A, APAF1, HMOX2, XRCC3, CCDC22, IGF2, MEP1A, ATR, KIF24, GP9, HSF4, LPAR1, NPC2, MAP2K1, NR1H3, MIR132, VEGFC, ORAI1,
ARRB2, CLPP, INS, CALCA, TNK2, SKP2, STAT3, BLNK, KITLG, TWIST1, PRKCE, BAX, COL6A1, ITGB7, PTK2, MAP2K3, XRN2, SIRT1, NOS3, SCN9A, XRCC1, IL17A, TLK1, FGB, KAT6A,
VASP, AKT1, SKI, TTC8, PITX3, PIAS1, CCN2, GZMB, SLC8A1, COL7A1, IDE, APH1A, AP2M1, ABCG2, MAP3K5, THAP1, TGFB1, ITGA2B, VOPP1, MYOCD, ADAR, TLR8, BACE1, SELENOT, CD160,
GATA2, RHOA, IL23R, BIN1, CD24, CASP9, TSHZ1, PAK1, TNFSF13, ERBB4, PRKAA2, EPOR, SPHK2, DMD, GRIK2, FLT3LG, EPAS1, SMARCA4, DDAH1, IL31, KDM1A, MIR145, KHSRP, SERPINE1, NEK7,
F7, NONO, PTK6, FLNA, CEBPB, TBCB, SDHB, G6PD, CD33, FTO, MBL2, AMER1, IDO1, PTPN11, CCND1, TNFRSF4, HLA-DRA, CDK5, IKBKG, NDUFAF4, PDGFA, IL20RB, GDF5, SMARCB1, CASR,
PRMT5, ACE, GNAS, SLC1A1, MYBPC3, MECOM, PLCD1, GJA8, IRF1, GHSR, IPCEF1, DMP1, FCGR2A, AUTS2, NCF4, DHX29, FOXO3, CYSLTR1, CDK4, POU2F1, WWOX, BRCA2, ZPBP2, MECP2, PRKAA1,
ABCA12, ITCH, BCR, ABCA1, PLA2G2D, TMPO, DVL1, FURIN, EBI3, GET4, SLC39A4, IL15, IRF5, GRM2, STK11, EXOSC4, NCOR1, MEFV, TERT, GRN, ERAL1, BEST1, FMOD, BDNF, PRKG1,
ABL1, SRP19, CETN2, SFN, MYH9, FOXO4, GNAZ, CYP2D6, AREG, MAVS, ADAM10, SKA2, FGF23, RICTOR, TRPV1, BST2, IFITM1, FLT3, NEUROD1, EDN1, SPARC, E2F1, BHLHA15, YBX1, PAX2,
DGKE, UBQLN1, AMH, MICU1, MEN1, TBX2, RRM2, PLCZ1, CST6, CD59, MIR196A2, PLCG1, KCNJ2, COL4A5, CCNL1, MAPK9, BAG6, ELK1, AGL, FUT2, PRL, DAG1, UBL4A, CSK, PRKAG2,
YWHAZ, TRPC4, FUT4, NOX1, LLGL1, HSPA4, FADD, TIMP1, GSPT2, NUMA1, CCKBR, KMT2D, CLTA, EED, APLN, POLK, HP, CHRNA3, VAMP2, TXNRD2, KLF15, ACADS, NBN, DUSP4, KDM4C,
FLT1, HUWE1, MT-ND2, CHIA, BSG, MAPK8IP3, THBS1, CSNK1E, ALDH2, IGF2BP1, TUSC2, TNFSF11, CA9, PSENEN, CLCN1, ADH6, PADI2, NOTCH3, SALL4, CFL1, HOXA9, LCK, ANKS1B, HBB, TK2,
HAX1, XIST, IL10, AURKB, PSEN2, HTR3A, GAS6, PLSCR1, ACAN, ATF3, MAPK3, RPS6KB1, EPCAM, PIGA, FGFR3, YY1, EEF2K, HFE, MIR129-2, TRDMT1, CNR1, MAGEA1, TGFBR2, ATRX, GSPT1,
F11, PARP10, YAP1, TRA, CCR5, ECT2, ATMIN, CCND2, ALB, CCL5, DLGAP5, PTH, LHCGR, ASIC3, RAB8A, PDHB, DLX4, ICAM1, RNASEL, MIR30C2, CHRM5, SPINK1, ADAM12, RPL11, DCLRE1C,
NUCLEOLIN, BARD1, TRD, CHM, NOS1AP, MAPK14, CDX2, TRIM63, CDC34, CREBBP, MYB, CHUK, TSC1, CENPE, E2F7, ITGA5, ARF6, POLB, GLRX, NR1I2, IL12A, CLEC1B, NEK6, CARD14, NOS2,
PROK2, CDKN2A, GFI1, ITSN1, SDHA, IRAK3, HSPA1A, TLX1, BATF3, BMPR2, FKBP14, CDKN1B, IL12B, KLF14, GABRA1, SRF, CKS2, BLM, CXCR2, ITGB2, MIR146A, HSD17B6, RPTOR, FST, MIR196B,
GALNT3, SMO, IFI16, WASF1, MMP1, KDR, COL25A1, DDX21, MAP3K3, PROKR2, CDCP1, H2AX, S1PR2, CRABP1, CUL3, PLCB2, TAB1, SPOP, BSCL2, MAPT, PICALM, ESRRG, MIR212, PTPRC, SPPL2A,
NOLC1, HPSE, RDX, AKAP1, DLL4, PCSK9, MPO, LDB1, ERG, CDHR2, MIR409, CHRNB4, GJA1, PRNP, MIR187, EPHB2, LRRK2, SERPINF1, CTNNAL1, MNT, AQP1, NCF2, TSC22D1, NEDD9, SHH,
CBLC, LEP, KCNIP3, SAE1, ERC1, FCER1A, CHD8, NKX3-1, PSMB5, SFRP5, ATM, CD5L, IGBP1, MSN, IRF4, MSLN, TIFA, TRPM2, CREM, OAS1, ITGA3, BCL11B, TULP1, MET, MIR223,
WASF2, IL7, RMRP, SCGB3A1, MMP2, MYC, LGI1, OBSL1, IFNGR2, RFT1, RAD50, SIN3A, REN, CCNE1, HAMP, EXOSC2, NFATC1, ITGB4, PLXND1, ESR2, LMNA, S100P, HTR3B, IL3, MUC1,
CACNA1C, TET2, FBXO5, STN1, PABPC1, RYR2, NPM1, FHIT, MIR377, FHL2, DNAJC19, MTHFR, CASQ1, CFH, SHROOM2, AXIN2, CFL2, TMPRSS6, DDIT4, HMOX1, KDM5B, FN1, CX3CL1, WT1, LOX,
SPCS1, KCNQ1, ZC3H12A, DKK1, KCNJ18, PTP4A3, HTT, BCDIN3D, AIMP1, RUNX1T1, GTF2F1, IRF6, SLURP1, SMYD3, PTGS2, NUP214, ANGPTL2, MIR27A, PTPN6, ROCK1, RPS19, CD34, MAF, FOXO1, CTAG1B,
IL21, NOS1, NRAS, RNF125, TNFRSF25, SNCA, GALR2, ADRB1, SRGAP2, VRK1, TNFRSF10D, FOXL2, ADH1C, NEDD4, PRKD1, TERF1, SGCE, RPS6KA2, TLR4, DES, SLC12A3, APOC1, ANGPT2, TLR5, PINK1,
UCHL1, PPP1R10, SLC1A3, BCAS2, HNF4A, CYP2C9, TLN1, IGFBP5, EP300, USE1, SAP130, MIF, ERCC4, ATP13A2, PKD2, LMBR1, CBLB, TPO, CYP1B1, EZR, SLC2A1, CD9, C4A, TCF7L2, ACOT8,
VSX2, PRKCD, ABCD1, CXCR3, HOPX, XPC, RSPH4A, NEWENTRY, STMN1, PTK7, CAPN1, ALOX5, SYNCRIP, F2R, H3-3A, ST14, MAP2, MAP4, MIR15A, PIK3CA, RB1, SHC1, ACP5, BDKRB2, TTK,
BECN1, MASP1, CFI, HLA-C, GPC3, CXCL8, ALDH1A1, KARS1, OPRK1, NSD1, SYVN1, L1CAM, MIR370, EIF2AK2, CUX1, STAB2, SNAPC2, APLP1, SCN5A, HLA-B, HSPD1, SMAD3, ABCC4, NR3C1, PTEN,
PAX5, WAS, GPER1, STAT5A, TGFBR1, FOSB, MYD88, CTAG2, MME, PIR, GCG, PKP4, KRT8, BCL2L1, MIR30C1, TERF2, SFRP2, APLP2, PODXL, RAD52, KRT18, DEGS1, MIR152, VTRNA2-1, ATG16L1,
BRCA1, IFNG, NR1H4, GUCY2C, APOE, FLCN, HSPA8, CRYAB, PTCH1, KRT3, IBD5, PAK4, PIP5K1A, RELA, IFNAR1, SLC2A5, SNRNP70, VPS35, MTOR, CCL2, SLC30A5, APP, HLA-G, MIR214, CASP3,
TLR2, TRO, FADS2, MMP11, LILRB1, HIPK3, PDE4A, NDEL1, ST3GAL5, RAC1, PLAAT4, OTOGL, IL1B, TRPC6, TRPC3, FSHR, STING1, IGF1R, PDHA1, ADRA2A, CXCR1, DEFB4A, SIGLEC8, F11R, ARHGEF6,
TARDBP, RALBP1, ABHD5, MC4R, MIR125A, PARP1, DNAAF11, PGM3, TGFA, FGF1, EFTUD2, DAPK1, FGFR2, MTM1, CYP2E1, MIR373, S100A4, TNFSF13B, HPN, CHMP4C, MIR205, CD19, COL3A1, MAP3K11, CCNT1,
HMGB1, LGALS3, SNAI2, NPHS2, TBP, CYP19A1, SOST, QKI, PRPS1, WNT5A, TARBP2, F2RL3, PTH1R, IL4, SRSF7, CDH1, CRYGC, UHMK1, TRG, HSD3B1, MIR494, CHSY1, ITPA, INSR, HCN4,
IRF3, DTNBP1, BANP, NOD2, LGR6, MICU2, IGHG1, IRF2, CYP4Z1, TNS4, COL16A1, FHL1, LDLR, SLC6A4, SPTA1, MAPK8, C1QBP, MAP3K7, B2M, CYP11B2, SIRPA, POC5, GINS2, HDAC1, HVCN1,
FUT9, CCP110, SGO1, ERAP2, HNF1A, KCNN4, EXO1, CTSS, EFNB2, HNRNPDL, MIR185, SGK1, SLC39A7, AKR1B1, MIP, TNS1, PLA2G2A, CACNG2, RET, SNAI1, RHOH, CXCL12, GDI1, HIF1A, ATP8B1,
DNMT3A, TAC4, MAP4K5, TRPM8, ADCY5, CASP8, TRAF6, HCCS, EPO, HOXB7, MUC5AC, IFNE, ALK, DAXX, ATG5, FADS1, MIRLET7I, PCNA, SS18, CFLAR, HSPA5, RBL2, PPARA, CCNB1, CCL17,
COL5A2, GP1BA, CLCN5, AMBN, CCL27, SIRT6, P2RX7, CAPN3, CTSZ, MAOA, ST6GAL1, CSNK1A1, TACC2, TNFSF10, NPPA, GJC2, DEXI, CDH5, SLC1A5, KRAS, MYH11, STAT5B, RUNX1, SMAD5, PARP2,
DUSP1, ITPR1, FMR1, ATXN3, DDX5, CD81, RNASE1, XRCC6, CD14, IGF1, FDPS, MBD2, TPH1, MPL, PYCR1, GNS, FXYD2, PPARGC1A, CHRNA5, NOG, VCAM1, IL6, ACVRL1, SELE, CD151,
JUN, CHRM3, MMP9, CREB1, UBE2D3, USP7, WRN, SPTAN1, EDNRB, CD2AP, HSPB1, UBE2C, CAV1, TP53BP1, IL2, CLDN5, GLI3, F2RL1, ROR2, TACR3, VCL, MT1G, SP3, GSTA4, F10,
NR3C2, RGMA, PTPN22, RASGRP1, PTGES, ITGAL, NFE2L2, PIK3R1, MIR301B, NOD1, HDAC2, HLA-A, ALOX12, MSTO1, TIMP3, CENPA, ADORA2A, IL5, FXN, SST, IL24, SOD1, MZB1, CBFB, IL9,
PABPN1, EHHADH, CASP2, PBX1, NF1, GRAP2, DIDO1, GADD45A, NUP62, GSN, CTLA4, GOLPH3, PLK1, MICB, CPSF6, FGFR1, AR, SOAT1, POLE, EZH2, RUNX3, ITLN1, CGB3, KAT2B, TGM1,
MMP3, KLRC1, TLR7, BMPR1B, MIR193B, PRKCG, CTSB, TMPRSS2, PHB2, PDPK1
